GO term: acyl-CoA dehydrogenase activity
Species: Escherichia coli K-12
Database: Gene Ontology annotations
Description: Catalysis of the reaction: a 2,3-saturated acyl-CoA + H+ oxidized [electron-transfer flavoprotein] = a (2E)-enoyl-CoA + reduced [electron-transfer flavoprotein].
Identifier: GO:0003995
Synonyms: acyl CoA dehydrogenase activity; acyl coenzyme A dehydrogenase activity; acyl-CoA reductase activity
Parent terms: is a oxidoreductase activity, acting on the CH-CH group of donors, with a flavin as acceptor
Child terms with annotated genes: long-chain fatty acyl-CoA dehydrogenase activity (1); short-chain fatty acyl-CoA dehydrogenase activity (1); medium-chain fatty acyl-CoA dehydrogenase activity (1)
Aspect: molecular function
Evidence codes: IBA biological aspect of ancestor; IDA direct assay; IEA electronic annotation; IMP mutant phenotype

Genes annotated directly (4):
- aidB (isovaleryl-CoA dehydrogenase and DNA-binding transcriptional repressor): enables, IEA; IBA
- caiA (crotonobetainyl-CoA reductase): enables, IEA; IBA
- fadE (acyl-CoA dehydrogenase): enables, IMP PMID:12057976; IDA PMID:334745; IEA; IBA
- ydiO (putative acyl-CoA dehydrogenase YdiO): enables, IEA; IBA
